Gene set: brain neoplasms; occupational diseases
Species: Homo sapiens
Database: Harmonizome dataset GAD Gene-Disease Associations
Description: disease cluster belonging to disease group cancer (Genetic Association Database)
Set type: disease
Association: gene-disease associations curated from genetic association studies
Measurement: genetic association by data aggregation from genome-wide association and other genetic association studies

Genes (15):
RAC1 GPX1 MPO NOS3 NOS1 XDH RAC2 NCF4 CAT SOD1 SOD2 LPO NCF2 NOS2 SOD3
